Organism: Homo sapiens
Source: miEAA, miRTarBase mature

microRNAs (13):
hsa-miR-192-5p, hsa-miR-205-3p, hsa-miR-27b-3p, hsa-miR-4329, hsa-miR-4251, hsa-miR-4291, hsa-miR-3065-3p, hsa-miR-383-3p, hsa-miR-6871-3p, hsa-miR-215-5p, hsa-miR-6761-5p, hsa-miR-29c-3p, hsa-miR-3200-5p

microRNA set: ZNF45
